GO term: seryl-tRNA aminoacylation
Species: Nakaseomyces glabratus CBS 138
Database: Gene Ontology annotations
Description: The process of coupling serine to seryl-tRNA, catalyzed by seryl-tRNA synthetase. The seryl-tRNA synthetase is a class-II synthetase. The activated amino acid is transferred to the 3'-OH group of a serine-accetping tRNA.
Identifier: GO:0006434
Parent terms: is a tRNA aminoacylation for protein translation
Aspect: biological process
Evidence codes: IEA electronic annotation

Genes annotated directly (1):
- CAGL0E04400g: acts upstream of or within, IEA
